HIC2 (HIC ZBTB transcriptional repressor 2)
Homo sapiens, ChEA3 tissue library, retina

Content: genes co-expressed with the factor in samples of this tissue

Co-expressed genes (300):
CPXM1, PHF21B, NINL, YPEL1, INSM1, SHD, TMEM121B, GOLGA2P7, CBX2, DLL3, CACNG4, IGF2BP1, DNMT3B, PLCG1, NHLH1, RAX, CDK5R1, TMEM132E, GRIN2D, CENPV, PBX2, RCOR2, MTMR4, DCX, NALF2,
RBMX, RND2, PI4KAP2, LIMD2, TMSB15A, VANGL2, FBN3, DLG3, PRRT2, STX16-NPEPL1, GPR173, LYSMD4, NOVA2, SBK1, TMSB15B, NUDT11, PLPPR3, EYA2, LPAR2, CD24, CCDC188, ISLR2, JPT1, SCML2, PAXBP1,
OLIG2, SVBP, ARK2C, MAGED4B, MPPED1, CDH20, DCAF7, MAGED4, ADAM11, CHRNB4, ZKSCAN2, TRO, SMARCE1, POU2F2, ZIK1, PREX1, PAGR1, SH2D7, MEX3A, FNDC5, ZNF551, HMGB3, CTPS2, MKS1, SEZ6L,
GOLGA2P10, ZBED4, NPR2, ILF3, NKAIN1, NCAN, MLLT11, SLC7A3, TP53I11, ZNF532, KCNQ2, CTD-2224J9.8, GRK3, LRRC55, ZNF711, MACROH2A2, ONECUT2, SYT4, LSM14B, ZSCAN9, AMER1, CRABP1, DPYSL5, BTBD17, TP53BP1,
ELAVL3, CERK, MBTD1, RPAIN, DCC, ZNF286A, KLF13, RRP7BP, SUMO2, JMJD7-PLA2G4B, SYNGAP1, TMEM169, TBC1D16, ZCCHC18, SEMA6C, ZNF738, PARP6, RTL5, SMARCD1, SS18L1, H1-0, CBX1, ZIC2, LUC7L, ARHGAP33,
CELF3, MUM1, XKR7, GOLGA6L9, STMN2, STMN4, DNAAF9, MSL1, PATZ1, TEX14BP, ZIC3, TCEAL7, TUBA1A, ZNF423, ZFTA, CBFA2T3, TUBB2B, ATAT1, NECAB2, PBX4, ZNF232, BCL7A, RNF24, SHF, C14orf132,
MYH10, ZSCAN2, MFNG, ZNF627, ADAMTS18, IGDCC3, ZNF154, USP43, CASC3, NONO, GREB1L, RBM8A, SUGP2, SKA2, TUBB, HCN3, STMN1, ZNF146, TTC3, HRC, HDAC2, THOC1, ZNF266, CTD-3018O17.6, MARCKSL1,
CEP95, MSANTD3-TMEFF1, LIG3, DDX39B, TSTD2, XPR1, KIRREL2, SYT7, WSB1, WDR48, AGPAT4, ROBO2, CYP2D6, GALP, CECR2, DACH2, HDAC6, FNBP1L, UBTD2, SEPTIN3, GAP43, TCF12, PDE9A, TMEM97, TET3,
LDLRAD3, DYNC1I2, PABPN1, DGCR8, EWSR1, ADNP, STRADA, COIL, CRMP1, KLHL14, ZCCHC12, ZNF821, CBFA2T2, CELSR3, CHRNA5, GDAP1L1, ANP32A, TRIM24, DNAI2, TEKT1, ALPK3, HNRNPA0, KIAA0408, RIMS3, RBM39,
EFS, H3-3A, TCAF1, PI4KAP1, DDX5, DACH1, NCBP3, ZBTB12, ZNF708, HNRNPA1, TRPC5, FXYD6, GPC2, RP11-673C5.1, ZBTB39, MMD, PAFAH1B1, H2BW2, MTCL2, NFYA, CCDC112, CHD4, PAK5, WASF1, CDK5RAP3,
RP11-152F13.13, ASXL3, PCGF3, OFD1, SARM1, IPO5P1, MATCAP1, PLCXD1, FOXN4, ZNF43, HMGCR, ZNF776, ARHGEF7, TTC28, CBLN2, ZNF606, ZNF260, UBTF, FGFBP3, CRACD, HCRT, TMEM35A, ZNF521, ST8SIA2, ZNF134,
PHC1, ZNF833P, PCDH19, ZNF781, EFNB3, PJA1, ZNF550, CD200, NASP, ZNF512, MPP3, RBM4B, TTI1, SCUBE3, ZNF22, HMGN2P15, ZFP30, ZNF730, ZSCAN29, NIPSNAP1, MYT1, GREB1, ZNF528, SAFB, SMIM17
